# sorbitol transmembrane transport

Organism: Escherichia coli K-12
Source: Gene Ontology annotations
Aspect: biological process
Evidence codes: EXP inferred from experiment; NAS non-traceable author statement

The directed movement of sorbitol across a membrane. Sorbitol, also known as glucitol, is the hexitol derived by the reduction of the aldehyde group of glucose.

Genes annotated directly (7):
- mtlA (mannitol-specific PTS enzyme IICBA component): acts upstream of or within, EXP PMID:1100608
- sgcA (putative PTS enzyme IIA component SgcA): involved in, NAS PMID:1100608
- sgcB (putative PTS enzyme IIB component SgcB): involved in, NAS PMID:1100608
- sgcC (putative PTS enzyme IIC component SgcC): involved in, NAS PMID:1100608
- srlA (sorbitol-specific PTS enzyme IIC2 component): involved in, NAS PMID:1100608
- srlB (sorbitol-specific PTS enzyme IIA component): involved in, NAS PMID:1100608
- srlE (sorbitol-specific PTS enzyme IIBC1 component): involved in, NAS PMID:1100608

Complexes and other annotated entities (2):
- Glucitol/sorbitol enzyme II complex: involved in, NAS PMID:1100608
- sgcABC sugar permease enzyme II complex: involved in, NAS PMID:1100608

Identifier: GO:0015795
Synonyms: glucitol transport
Parent terms: is a polyol transmembrane transport; is a carbohydrate transmembrane transport
